Organism: Rattus norvegicus
Source: Rat Genome Database disease ontology annotations
Evidence codes: ISO sequence orthology

Genes annotated directly (1):
- Pgbd5 (piggyBac transposable element derived 5): ISO from ClinVar; ISO from OMIM

Disease: neurodevelopmental disorder with seizures, hypotonia, and variable spasticity
An autosomal recessive intellectual developmental disorder characterized by global developmental delay with limited or no speech, intellectual disability, ataxia-dystonia, and epilepsy that has material basis in homozygous mutation in the PGBD5 gene on chromosome 1q42.
Identifier: DOID:0070696
Synonyms: NEDSHS
Parent terms: is a autosomal recessive intellectual developmental disorder; is a epilepsy; is a Muscle Hypotonia; is a Muscle Spasticity
